Compound: Congo red
Species: Homo sapiens
Database: DSigDB
Evidence: PubChem bioassay activity

Targets (3):
- AHR (aryl hydrocarbon receptor): AhR Potency (uM) 17.8848 uM; Potency 23.7101 uM; AhR Potency (uM) 23.7101 uM; Potency 24.3118 uM
- AR (androgen receptor): Ratio Potency (uM) 18.3966 uM
- NR3C1 (nuclear receptor subfamily 3 group C member 1): Potency 21.3138 uM
